Organism: Rattus norvegicus
Source: Rat Genome Database disease ontology annotations
Evidence codes: ISO sequence orthology

Genes annotated directly (1):
- Prkd1 (protein kinase D1): ISO from OMIM; ISO from ClinVar PMID:25741868

Disease: CONGENITAL HEART DEFECTS AND ECTODERMAL DYSPLASIA
Identifier: DOID:9004191
Synonyms: CHDED; PRKD1-related condition
Parent terms: is a congenital heart disease; is a ectodermal dysplasia
